myosin binding
Macaca mulatta, Gene Ontology annotations

Binding to a myosin; myosins are any of a superfamily of molecular motor proteins that bind to actin and use the energy of ATP hydrolysis to generate force and movement along actin filaments.

Identifier: GO:0017022
Parent terms: is a cytoskeletal protein binding
Child terms with annotated genes: myosin I binding (1); myosin V binding (14); myosin light chain binding (7); myosin heavy chain binding (7); myosin II binding (8); myosin VI binding (3)
Aspect: molecular function
Evidence codes: IBA biological aspect of ancestor; IEA electronic annotation

Genes annotated directly (6):
- CALD1 (caldesmon 1): enables, IEA; IBA
- MLPH (melanophilin): enables, IBA; IEA
- ACTC1 (actin alpha cardiac muscle 1): enables, IBA; IEA
- TRAK2 (trafficking kinesin protein 2): enables, IBA
- TRAK1 (trafficking kinesin protein 1): enables, IBA
- MYRIP (myosin VIIA and Rab interacting protein): enables, IBA; IEA

Genes annotated directly: enables, IEA (15):
ANKS4B, ARFGEF1, DMD, GIPC1, KIRREL1, LARP6, MYBPC1, MYBPC3, NPHS1, RALA, RHOA, TRIM32, TRPM7, USH2A, VEZT

Further genes annotated to more specific terms (37):
RAB3C RAB39B LIMCH1 RAB27B SPATA6 STXBP5L MYO19 LMTK2 RAB3B CORO1A CXCR4 MYLK2 RAB11A MYL12B TOM1 MYOC PYCARD GCSAM IQGAP3 LLGL2 SPTBN5 NKD2 MYL9 GSN LLGL1
RAB11B STXBP5 RAB25 RAB6A RAB3A RAB3D RAB14 RAB10 RAB8A SPATA6L SHROOM4 RAB6B
